# PROPERDIN DEFICIENCY, X-LINKED

Organism: Homo sapiens
Source: DisGeNET, all sources
Class: Disease or Syndrome

Score 0.3 or more (1):
CFP

Score below 0.1, mostly text-mined (10):
- TGFB1 (transforming growth factor beta 1)
- JAG1 (jagged canonical Notch ligand 1)
- CASP1 (caspase 1)
- CDK2 (cyclin dependent kinase 2)
- IL1B (interleukin 1 beta)
- SMN1 (survival of motor neuron 1, telomeric)
- SMN2 (survival of motor neuron 2, centromeric)
- PLA2G15 (phospholipase A2 group XV)
- ACSS2 (acyl-CoA synthetase short chain family member 2)
- ACCS (1-aminocyclopropane-1-carboxylate synthase homolog (inactive))

UMLS: C1839454
